Organism: Homo sapiens
Source: Rat Genome Database disease ontology annotations
Evidence codes: EXP inferred from experiment; IAGP association of genotype and phenotype; ISO sequence orthology; ISS sequence or structural similarity

Genes annotated directly (5):
- GPC4 (glypican 4): IAGP from ClinVar PMID:25741868
- GPC3 (glypican 3): EXP from CTD; IAGP from ClinVar; IAGP from OMIM; 10 more
- MED12 (mediator complex subunit 12): IAGP from ClinVar PMID:25741868
- RETSAT (retinol saturase): EXP from CTD PMID:19139408
- OFD1 (OFD1 centriole and centriolar satellite protein): IAGP from ClinVar PMID:12595504; IAGP from ClinVar PMID:25741868

Disease: Simpson-Golabi-Behmel syndrome type 1
A syndrome characterized by pre- and postnatal overgrowth and craniofacial, skeletal, cardiac and renal abnormalities and has material basis in mutation in the gene encoding glypican-3 (GPC3) on chromosome Xq26.
Identifier: DOID:0060248
Synonyms: bulldog syndrome; DGSX; DGSX Golabi-Rosen syndrome; dysplasia gigantism syndrome, X-linked; Golabi-Rosen syndrome; mental retardation-overgrowth syndrome
Parent terms: is a X-linked recessive disease; is a intellectual disability; is a congenital heart disease; is a syndrome; is a Cardiac Arrhythmias; is a Gigantism
